acute inflammatory response to antigenic stimulus
Rattus norvegicus, Gene Ontology annotations

An acute inflammatory response to an antigenic stimulus. An acute inflammatory response occurs within a matter of minutes or hours, and either resolves within a few days or becomes a chronic inflammatory response.

Identifier: GO:0002438
Parent terms: is a inflammatory response to antigenic stimulus; is a acute inflammatory response
Child terms with annotated genes: hypersensitivity (9)
Aspect: biological process
Evidence codes: IBA biological aspect of ancestor; IEA electronic annotation; IEP expression pattern; IMP mutant phenotype; ISO sequence orthology

Genes annotated directly (12):
- Nlrp6 (NLR family, pyrin domain containing 6): acts upstream of or within, ISO
- A2m (alpha-2-macroglobulin): involved in, IEP PMID:6202298
- Il31ra (interleukin 31 receptor A): acts upstream of or within, ISO
- Cxcr2 (C-X-C motif chemokine receptor 2): involved in, IMP PMID:15516486
- Icam1 (intercellular adhesion molecule 1): involved in, IMP PMID:7641842
- Npff (neuropeptide FF-amide peptide precursor): involved in, IEP PMID:15207282; IBA
- Cd6 (Cd6 molecule): involved in, IEA; ISO
- Elane (elastase, neutrophil expressed): acts upstream of or within, ISO | involved in, IBA
- Bdkrb2 (bradykinin receptor B2): involved in, IMP PMID:7791078
- Oprm1 (opioid receptor, mu 1): involved in, IEP PMID:19298846
- Serpinc1 (serpin family C member 1): involved in, IEP PMID:17850787
- Orm1 (orosomucoid 1): involved in, IEP PMID:15771231; IBA

Further genes annotated to more specific terms (9):
Ephb6 Ext1 Fcer1a Fcgr1a Fcgr2a Fcgr2b Fcgr3a Gata3 LOC134481532
